Organism: Bos taurus
Source: Gene Ontology annotations
Aspect: biological process
Evidence codes: IEA electronic annotation; ISS sequence or structural similarity

Genes annotated directly (3):
- DMRT1 (doublesex and mab-3 related transcription factor 1): involved in, ISS; IEA
- MIR455 (microRNA mir-455): involved in, IEA
- SIX4 (SIX homeobox 4): involved in, IEA

Complexes and other annotated entities (2):
- Bta-Mir-455-v1_pre stem-loop: involved in, IEA
- Bta-Mir-455-v2_pre stem-loop: involved in, IEA

Further genes annotated to more specific terms (47):
- A0A3Q1LHS9
- A0A3Q1LPJ9
- ACE (angiotensin I converting enzyme)
- ADAM18 (ADAM metallopeptidase domain 18)
- ADAM2 (ADAM metallopeptidase domain 2)
- ADAM3A
- ADGRG1 (adhesion G protein-coupled receptor G1)
- AMH (anti-Mullerian hormone)
- C24H18orf63 (chromosome 24 C18orf63 homolog)
- COL9A3 (collagen type IX alpha 3 chain)
- DNAAF11 (dynein axonemal assembly factor 11)
- FSHR (follicle stimulating hormone receptor)
- G5E622
- G5E6C5
- GATA1 (GATA binding protein 1)
- GATA3 (GATA binding protein 3)
- GATA4 (GATA binding protein 4)
- GATA6 (GATA binding protein 6)
- GJA1 (gap junction protein alpha 1)
- INHBA (inhibin subunit beta A)
- LHCGR (luteinizing hormone/choriogonadotropin receptor)
- LOC100299732 (testis-expressed protein 19.2)
- LOC100847151
- LOC101910148 (disintegrin and metalloproteinase domain-containing protein 1a)
- LOC112442047
- LOC112442048
- LOC112445787 (disintegrin and metalloproteinase domain-containing protein 1a-like)
- LOC112447767 (disintegrin and metalloproteinase domain-containing protein 20-like)
- LRP2 (LDL receptor related protein 2)
- NKX3-1 (NK3 homeobox 1)
- NR0B1 (nuclear receptor subfamily 0 group B member 1)
- NR5A1 (nuclear receptor subfamily 5 group A member 1)
- RAB13 (RAB13, member RAS oncogene family)
- REN (renin)
- SCX (scleraxis bHLH transcription factor)
- SOX9 (SRY-box transcription factor 9)
- SRD5A1 (steroid 5 alpha-reductase 1)
- SRD5A2 (steroid 5 alpha-reductase 2)
- STAT5B (signal transducer and activator of transcription 5B)
- TCF21 (transcription factor 21)
- TFAP2C (transcription factor AP-2 gamma)
- UTS2R (urotensin 2 receptor)
- WNT2B (Wnt family member 2B)
- WNT4 (Wnt family member 4)
- WNT5A (Wnt family member 5A)
- WT1 (WT1 transcription factor)
- ZFP42 (ZFP42 zinc finger protein)

GO term: male sex differentiation
The establishment of the sex of a male organism by physical differentiation.
Identifier: GO:0046661
Parent terms: is a sex differentiation; part of multicellular organism development
Child terms with annotated genes: Mullerian duct regression (1); development of animal secondary male sexual characteristics (1); development of primary male sexual characteristics (48)
